PMC540032 F1
Homo sapiens, Enrichr library PFOCR Pathways 2023

Study: PMC540032
Set type: genes read from a pathway figure of a published paper
Resource: https://pfocr.wikipathways.org/

Genes (9):
INSR, IRS1, IRS2, IRS4, MTOR, NGF, PDK1, PDK2, PTEN
